Relations of Homo sapiens METTL17 in curated interaction databases, through Pathway Commons

METTL17 interacts with AAMDC (BioGRID) [PMID 24981860]; AARS2 (BioGRID) [PMID 32877691]; AASS (BioGRID) [PMID 32877691]; ABCB7 (BioGRID) [PMID 32877691]; ABT1 (BioGRID) [PMID 33961781]; ACAD9 (BioGRID) [PMID 32877691]; ACADM (BioGRID) [PMID 32877691]; ACADVL (BioGRID) [PMID 32877691]; ACAT1 (BioGRID) [PMID 32877691]; ACOT1 (BioGRID) [PMID 32877691]; ACOT2 (BioGRID) [PMID 32877691]; AFG3L2 (BioGRID) [PMID 32877691]; AK4 (BioGRID) [PMID 32877691]; ALAS1 (BioGRID) [PMID 32877691]; ALDH2 (BioGRID) [PMID 32877691]; ALDH4A1 (BioGRID) [PMID 32877691]; ALYREF (BioGRID) [PMID 32877691]; AMOT (BioGRID) [PMID 24981860]; APEX1 (BioGRID) [PMID 28986522]; ARGLU1 (BioGRID) [PMID 32877691]; ATAD3A (IntAct) [PMID 22453275]; ATAD3B (BioGRID) [PMID 32877691]; ATP5F1B (BioGRID) [PMID 32877691]; ATP5F1D (BioGRID) [PMID 32877691]; ATP5IF1 (BioGRID) [PMID 32877691].
METTL17 interacts with ATP5MF-PTCD1 (BioGRID) [PMID 32877691]; ATP5PB (BioGRID) [PMID 32877691]; ATP5PD (BioGRID) [PMID 32877691]; ATP5PF (BioGRID) [PMID 32877691]; ATP5PO (BioGRID) [PMID 32877691]; ATPAF1 (BioGRID) [PMID 32877691]; ATXN1 (IntAct/BioGRID/HPRD) [PMID 16713569, 32814053]; ATXN1L (BioGRID) [PMID 16713569]; ATXN2L (BioGRID) [PMID 24981860]; BCKDHA (BioGRID) [PMID 32877691]; BCS1L (BioGRID) [PMID 32877691]; CALCOCO2 (IntAct/BioGRID) [PMID 25416956, 26871637, 29892012]; CARD10 (IntAct/BioGRID) [PMID 32296183]; CARS2 (BioGRID) [PMID 32877691]; CBX4 (BioGRID) [PMID 24981860]; CBY2 (IntAct/BioGRID) [PMID 25416956, 26871637, 29892012]; CCNF (BioGRID) [PMID 36114006]; CCNT1 (BioGRID) [PMID 24981860]; CDK5RAP1 (BioGRID) [PMID 32877691]; CDK9 (BioGRID) [PMID 24981860]; CEP70 (IntAct/BioGRID) [PMID 25416956, 26871637, 29892012]; CLPP (BioGRID) [PMID 31056398, 32877691]; CLPX (BioGRID) [PMID 32877691]; CLU (BioGRID) [PMID 33961781]; COQ5 (BioGRID) [PMID 32877691].
METTL17 interacts with COX4I1 (BioGRID) [PMID 32877691]; COX5A (BioGRID) [PMID 32877691]; COX5B (BioGRID) [PMID 32877691]; CPSF7 (BioGRID) [PMID 24981860]; CRYZ (BioGRID) [PMID 32877691]; CS (BioGRID) [PMID 32877691]; CTTN (BioGRID) [PMID 24981860]; DAP3 (BioGRID) [PMID 32877691]; DBT (BioGRID) [PMID 32877691]; DCAF13 (BioGRID) [PMID 24981860]; DDX28 (BioGRID) [PMID 32877691]; DDX42 (BioGRID) [PMID 24981860]; DDX54 (BioGRID) [PMID 32877691]; DDX6 (BioGRID) [PMID 24981860]; DHTKD1 (BioGRID) [PMID 32877691]; DHX30 (BioGRID) [PMID 32877691]; DLAT (BioGRID) [PMID 32877691]; DLST (BioGRID) [PMID 32877691]; EARS2 (BioGRID) [PMID 32877691]; ECHS1 (BioGRID) [PMID 32877691]; ECI2 (BioGRID) [PMID 32877691]; ECSIT (BioGRID) [PMID 32877691]; EIF5A (BioGRID) [PMID 24981860]; ELAC2 (BioGRID) [PMID 32877691]; ERAL1 (BioGRID) [PMID 32877691].
METTL17 interacts with ETFA (BioGRID) [PMID 32877691]; ETFB (BioGRID) [PMID 32877691]; EZH2 (IntAct/BioGRID) [PMID 24981860, 36517590]; FAHD1 (BioGRID) [PMID 33961781]; FAM76B (BioGRID) [PMID 24981860]; FASTKD2 (BioGRID) [PMID 32877691]; FASTKD5 (BioGRID) [PMID 32877691]; FBLN5 (BioGRID) [PMID 33961781]; FIP1L1 (BioGRID) [PMID 24981860]; FLAD1 (BioGRID) [PMID 32877691]; FOSL2 (IntAct/BioGRID) [PMID 26496610]; G3BP2 (BioGRID) [PMID 24981860]; GADD45GIP1 (BioGRID) [PMID 32877691]; GATB (BioGRID) [PMID 32877691]; GATC (BioGRID) [PMID 32877691]; GCDH (BioGRID) [PMID 32877691]; GFM1 (BioGRID) [PMID 32877691]; GLS (BioGRID) [PMID 32877691]; GLUD1 (BioGRID) [PMID 32877691]; GRPEL1 (BioGRID) [PMID 32877691]; GRSF1 (BioGRID) [PMID 32877691]; GTPBP10 (BioGRID) [PMID 32877691]; GTPBP3 (BioGRID) [PMID 32877691]; GTPBP6 (BioGRID) [PMID 32877691]; GUF1 (BioGRID) [PMID 32877691].
METTL17 interacts with H1-1 (BioGRID) [PMID 26186194, 33961781]; H1-3 (BioGRID) [PMID 32877691]; H1-4 (BioGRID) [PMID 33961781]; H1-7 (BioGRID) [PMID 33961781]; HADH (BioGRID) [PMID 32877691]; HADHA (BioGRID) [PMID 32877691]; HARS2 (BioGRID) [PMID 32877691]; HEXIM1 (IntAct/BioGRID) [PMID 24981860]; HINT2 (BioGRID) [PMID 32877691]; HNF4A (BIND) [PMID 14988562]; HNRNPA3 (BioGRID) [PMID 32877691]; HNRNPAB (BioGRID) [PMID 32877691]; HNRNPD (BioGRID) [PMID 32877691]; HNRNPDL (BioGRID) [PMID 32877691]; HNRNPK (BioGRID) [PMID 32877691]; HNRNPL (BioGRID) [PMID 32877691]; HNRNPR (BioGRID) [PMID 32877691]; HNRNPUL1 (BioGRID) [PMID 32877691]; HSCB (IntAct/BioGRID) [PMID 28380382]; HSD17B10 (BioGRID) [PMID 32877691]; HSDL2 (BioGRID) [PMID 32877691]; HSPD1 (IntAct/BioGRID) [PMID 28514442, 32877691, 33961781]; HSPE1 (BioGRID) [PMID 32877691]; HTRA4 (IntAct/BioGRID) [PMID 31470122]; IARS2 (BioGRID) [PMID 32877691].
METTL17 interacts with IBA57 (BioGRID) [PMID 32877691]; IGF2BP1 (BioGRID) [PMID 32877691]; IGF2BP2 (BioGRID) [PMID 32877691]; IVD (BioGRID) [PMID 32877691]; JUN (BioGRID) [PMID 24981860]; KGD4 (BioGRID) [PMID 32877691]; KMT5C (IntAct/BioGRID) [PMID 24981860]; KRR1 (BioGRID) [PMID 33961781]; KRT34 (IntAct/BioGRID) [PMID 32296183]; KRT40 (IntAct/BioGRID) [PMID 25416956, 26871637, 29892012]; LARS2 (BioGRID) [PMID 32877691]; LCOR (BioGRID) [PMID 24981860]; LDLRAD1 (BioGRID) [PMID 33961781]; LETM1 (BioGRID) [PMID 32877691]; LIN28A (BioGRID) [PMID 24778252]; LONP1 (BioGRID) [PMID 32877691]; LRPPRC (BioGRID) [PMID 32877691]; LUC7L (BioGRID) [PMID 32877691]; LYRM4 (BioGRID) [PMID 32877691]; LYRM7 (BioGRID) [PMID 32877691]; MALSU1 (BioGRID) [PMID 32877691]; MAPK6 (IntAct/BioGRID) [PMID 21900206]; MCAT (IntAct/BioGRID) [PMID 28514442, 33961781]; MDC1 (BioGRID) [PMID 22990118]; MDFI (IntAct/BioGRID/HPRD) [PMID 16189514, 26871637, 29892012, 32296183].
METTL17 interacts with MDH2 (BioGRID) [PMID 32877691]; ME2 (BioGRID) [PMID 32877691]; MECP2 (BioGRID) [PMID 24981860]; MEOX2 (BioGRID) [PMID 26871637]; MEPCE (BioGRID) [PMID 24981860]; MFAP1 (BioGRID) [PMID 24981860]; MGME1 (BioGRID) [PMID 32877691]; MID2 (IntAct/BioGRID) [PMID 25416956, 26871637, 29892012, 32296183]; MKI67 (IntAct/BioGRID) [PMID 26949251]; MMAB (BioGRID) [PMID 32877691]; MMUT (BioGRID) [PMID 32877691]; MRM2 (BioGRID) [PMID 33961781]; MRM3 (BioGRID) [PMID 32877691]; MRPL1 (BioGRID) [PMID 32877691]; MRPL10 (BioGRID) [PMID 32877691]; MRPL11 (BioGRID) [PMID 32877691]; MRPL12 (BioGRID) [PMID 32877691]; MRPL13 (BioGRID) [PMID 32877691]; MRPL14 (BioGRID) [PMID 32877691]; MRPL15 (BioGRID) [PMID 32877691]; MRPL16 (BioGRID) [PMID 32877691]; MRPL17 (BioGRID) [PMID 32877691]; MRPL18 (BioGRID) [PMID 32877691]; MRPL19 (BioGRID) [PMID 32877691]; MRPL2 (BioGRID) [PMID 32877691].
METTL17 interacts with MRPL20 (BioGRID) [PMID 32877691]; MRPL21 (BioGRID) [PMID 32877691]; MRPL22 (BioGRID) [PMID 32877691]; MRPL23 (BioGRID) [PMID 32877691]; MRPL24 (BioGRID) [PMID 32877691]; MRPL27 (BioGRID) [PMID 32877691]; MRPL28 (BioGRID) [PMID 32877691]; MRPL3 (BioGRID) [PMID 32877691]; MRPL30 (BioGRID) [PMID 32877691]; MRPL32 (BioGRID) [PMID 32877691]; MRPL37 (BioGRID) [PMID 32877691]; MRPL38 (BioGRID) [PMID 32877691]; MRPL39 (BioGRID) [PMID 32877691]; MRPL4 (BioGRID) [PMID 32877691]; MRPL40 (BioGRID) [PMID 32877691]; MRPL41 (BioGRID) [PMID 32877691]; MRPL42 (BioGRID) [PMID 32877691]; MRPL43 (BioGRID) [PMID 32877691]; MRPL44 (BioGRID) [PMID 32877691]; MRPL45 (BioGRID) [PMID 32877691]; MRPL46 (BioGRID) [PMID 32877691]; MRPL47 (BioGRID) [PMID 32877691]; MRPL48 (BioGRID) [PMID 32877691]; MRPL49 (BioGRID) [PMID 32877691]; MRPL50 (BioGRID) [PMID 32877691].
METTL17 interacts with MRPL51 (BioGRID) [PMID 32877691]; MRPL52 (BioGRID) [PMID 32877691]; MRPL53 (BioGRID) [PMID 32877691]; MRPL55 (BioGRID) [PMID 32877691]; MRPL57 (BioGRID) [PMID 32877691]; MRPL58 (IntAct/BioGRID) [PMID 20186120, 32877691]; MRPL9 (BioGRID) [PMID 24981860, 32877691]; MRPS10 (BioGRID) [PMID 32877691]; MRPS11 (BioGRID) [PMID 32877691, 33961781]; MRPS14 (BioGRID) [PMID 32877691]; MRPS15 (BioGRID) [PMID 32877691, 33961781]; MRPS16 (BioGRID) [PMID 32877691]; MRPS17 (BioGRID) [PMID 32877691, 33961781]; MRPS18A (BioGRID) [PMID 32877691]; MRPS18B (BioGRID) [PMID 32877691, 33961781]; MRPS18C (BioGRID) [PMID 32877691]; MRPS2 (BioGRID) [PMID 32877691, 33961781]; MRPS21 (BioGRID) [PMID 32877691]; MRPS22 (BioGRID) [PMID 32877691]; MRPS23 (BioGRID) [PMID 32877691, 33961781]; MRPS24 (BioGRID) [PMID 32877691, 33961781]; MRPS25 (BioGRID) [PMID 32877691, 33961781]; MRPS26 (BioGRID) [PMID 32877691, 33961781]; MRPS27 (IntAct/BioGRID) [PMID 28514442, 32877691, 33961781]; MRPS28 (BioGRID) [PMID 32877691].
METTL17 interacts with MRPS30 (BioGRID) [PMID 32877691]; MRPS31 (BioGRID) [PMID 32877691, 33961781]; MRPS33 (BioGRID) [PMID 32877691]; MRPS34 (BioGRID) [PMID 32877691, 33961781]; MRPS35 (BioGRID) [PMID 32877691]; MRPS5 (BioGRID) [PMID 32877691]; MRPS6 (BioGRID) [PMID 32877691, 33961781]; MRPS7 (BioGRID) [PMID 32877691]; MRPS9 (BioGRID) [PMID 32877691, 33961781]; MT-CO2 (BioGRID) [PMID 32877691]; MTERF3 (BioGRID) [PMID 32877691]; MTHFD1L (BioGRID) [PMID 32877691]; MTHFD2 (BioGRID) [PMID 32877691]; MTIF2 (BioGRID) [PMID 32877691]; MTNAP1 (BioGRID) [PMID 32877691]; MTPAP (BioGRID) [PMID 32877691]; MTUS2 (IntAct/BioGRID) [PMID 32296183]; MYCN (BioGRID) [PMID 35013218]; MYH9 (IntAct/BioGRID) [PMID 26496610]; NDC80 (IntAct/BioGRID) [PMID 24981860]; NDUFA12 (BioGRID) [PMID 32877691]; NDUFA13 (BioGRID) [PMID 32877691]; NDUFA2 (BioGRID) [PMID 32877691]; NDUFA5 (BioGRID) [PMID 32877691]; NDUFA6 (BioGRID) [PMID 32877691].
METTL17 interacts with NDUFA7 (BioGRID) [PMID 32877691]; NDUFA9 (BioGRID) [PMID 32877691]; NDUFAB1 (BioGRID) [PMID 32877691]; NDUFAF1 (BioGRID) [PMID 32877691]; NDUFAF2 (BioGRID) [PMID 32877691]; NDUFAF3 (BioGRID) [PMID 32877691]; NDUFAF4 (BioGRID) [PMID 32877691]; NDUFAF5 (BioGRID) [PMID 32877691]; NDUFS1 (BioGRID) [PMID 32877691]; NDUFS2 (BioGRID) [PMID 32877691]; NDUFS3 (BioGRID) [PMID 32877691]; NDUFS4 (BioGRID) [PMID 32877691]; NDUFS6 (BioGRID) [PMID 32877691]; NDUFS7 (BioGRID) [PMID 32877691]; NDUFS8 (BioGRID) [PMID 32877691]; NDUFV1 (BioGRID) [PMID 32877691]; NDUFV2 (BioGRID) [PMID 32877691]; NDUFV3 (BioGRID) [PMID 32877691]; NEIL1 (BioGRID) [PMID 33961781]; NF2 (IntAct/BioGRID) [PMID 24981860]; NFS1 (BioGRID) [PMID 32877691]; NGRN (BioGRID) [PMID 32877691]; NIPSNAP1 (BioGRID) [PMID 32877691]; NME4 (BioGRID) [PMID 32877691]; NOA1 (BioGRID) [PMID 32877691].
METTL17 interacts with NONO (BioGRID) [PMID 24981860]; NSRP1 (BioGRID) [PMID 24981860]; NT5DC2 (BioGRID) [PMID 32877691]; NUBPL (BioGRID) [PMID 32877691]; NUDT16L1 (IntAct/BioGRID) [PMID 32296183]; NUDT21 (BioGRID) [PMID 24981860]; NUF2 (BioGRID) [PMID 24981860]; NUFIP2 (BioGRID) [PMID 24981860]; NUSAP1 (BioGRID) [PMID 24981860]; NUTM1 (BioGRID) [PMID 32296183]; OAT (BioGRID) [PMID 32877691]; OGDH (BioGRID) [PMID 32877691]; OSTM1 (BioGRID) [PMID 32877691]; PAM16 (BioGRID) [PMID 32877691]; PDE12 (BioGRID) [PMID 32877691]; PDHA1 (BioGRID) [PMID 32877691]; PDHB (BioGRID) [PMID 32877691]; PDHX (BioGRID) [PMID 32877691]; PDK1 (BioGRID) [PMID 32877691]; PDK3 (BioGRID) [PMID 32877691]; PDPR (BioGRID) [PMID 32877691]; PHB1 (BioGRID) [PMID 32877691]; PHB2 (BioGRID) [PMID 32877691]; PHF1 (BioGRID) [PMID 24981860]; PHYKPL (BioGRID) [PMID 33961781].
METTL17 interacts with PITRM1 (BioGRID) [PMID 32877691]; PLA2G10 (IntAct/BioGRID) [PMID 28514442, 33961781]; PMPCA (BioGRID) [PMID 32877691]; PNMA1 (IntAct/BioGRID) [PMID 25416956, 26871637, 29892012, 32296183]; PNPLA8 (BioGRID) [PMID 32877691]; PNPT1 (BioGRID) [PMID 32877691]; POLDIP2 (BioGRID) [PMID 32877691]; POLG (BioGRID) [PMID 32877691]; POLRMT (BioGRID) [PMID 32877691]; POP1 (BioGRID) [PMID 24778252, 24981860]; PPA2 (BioGRID) [PMID 32877691]; PPIF (BioGRID) [PMID 32877691]; PPIL4 (BioGRID) [PMID 24981860]; PPP1CB (IntAct/BioGRID) [PMID 24981860, 26496610]; PPP1R10 (BioGRID) [PMID 24981860]; PPP1R12A (IntAct/BioGRID) [PMID 28330616]; PRDX3 (BioGRID) [PMID 32877691]; PREPL (BioGRID) [PMID 32877691]; PRKN (BioGRID) [PMID 35256949, 35509820]; PRP4K (BioGRID) [PMID 24981860]; PRR3 (BioGRID) [PMID 33961781]; PSPC1 (BioGRID) [PMID 24981860]; PTCD3 (BioGRID) [PMID 32877691]; PURG (BioGRID) [PMID 33961781]; PUS1 (BioGRID) [PMID 32877691].
METTL17 interacts with PYCR1 (BioGRID) [PMID 32877691]; PYCR2 (BioGRID) [PMID 32877691]; QRSL1 (BioGRID) [PMID 32877691]; RAF1 (BioGRID) [PMID 36244648]; RBFA (BioGRID) [PMID 32877691]; RBFOX3 (BioGRID) [PMID 32877691]; RBMX (BioGRID) [PMID 32877691]; RCC1L (BioGRID) [PMID 32877691]; RECQL4 (BioGRID) [PMID 29229926]; RPL10 (BioGRID) [PMID 33961781]; RPL19 (BioGRID) [PMID 33961781]; RPL23A (BioGRID) [PMID 24981860]; RPL29 (BioGRID) [PMID 24981860]; RPL31 (BioGRID) [PMID 33961781]; RPL8 (BioGRID) [PMID 24981860]; RPS10 (BioGRID) [PMID 33961781]; RPS13 (BioGRID) [PMID 24981860]; RPS19 (BioGRID) [PMID 24981860, 33961781]; RPS8 (BioGRID) [PMID 33961781]; RPSA (BioGRID) [PMID 33961781]; RPUSD3 (BioGRID) [PMID 32877691]; RPUSD4 (BioGRID) [PMID 32877691]; RRP1 (BioGRID) [PMID 32877691]; RTN4IP1 (BioGRID) [PMID 32877691]; SART1 (BioGRID) [PMID 24981860].
METTL17 interacts with SDHA (BioGRID) [PMID 32877691]; SDHAF3 (BioGRID) [PMID 32877691]; SDHB (BioGRID) [PMID 32877691]; SF3B4 (IntAct/BioGRID) [PMID 25416956, 29892012]; SFPQ (BioGRID) [PMID 24981860]; SHMT2 (BioGRID) [PMID 32877691]; SLC30A9 (BioGRID) [PMID 32877691]; SLIRP (BioGRID) [PMID 32877691]; SNRNP70 (BioGRID) [PMID 29802200]; SPC24 (BioGRID) [PMID 24981860]; SPC25 (BioGRID) [PMID 24981860]; SRSF3 (BioGRID) [PMID 32877691]; STOML2 (BioGRID) [PMID 32877691]; SUCLA2 (BioGRID) [PMID 32877691]; SUPV3L1 (BioGRID) [PMID 32877691]; SYNCRIP (BioGRID) [PMID 32877691]; TACO1 (BioGRID) [PMID 32877691]; TAF2 (BioGRID) [PMID 24981860]; TARS2 (BioGRID) [PMID 32877691]; TEFM (BioGRID) [PMID 32877691]; TFAM (BioGRID) [PMID 32877691]; TFIP11 (IntAct/BioGRID) [PMID 21516116, 25416956, 29892012]; THEM4 (BioGRID) [PMID 32877691]; THNSL1 (BioGRID) [PMID 32877691]; TIMM44 (BioGRID) [PMID 32877691].
METTL17 interacts with TOP1 (BioGRID) [PMID 24981860]; TOP3A (BioGRID) [PMID 32877691]; TOX4 (BioGRID) [PMID 24981860]; TRAF1 (IntAct/BioGRID) [PMID 25416956, 26871637, 29892012]; TRIP6 (IntAct/BioGRID) [PMID 21516116, 25416956, 29892012]; TRMT10C (BioGRID) [PMID 32877691]; TRMT5 (BioGRID) [PMID 32877691]; TRMT61B (BioGRID) [PMID 32877691]; TRUB2 (BioGRID) [PMID 32877691]; TSFM (BioGRID) [PMID 32877691]; TUBB1 (BioGRID) [PMID 33961781]; TWNK (BioGRID) [PMID 32877691]; U2AF2 (BioGRID) [PMID 32877691]; UQCC1 (BioGRID) [PMID 32877691]; UQCRFS1 (BioGRID) [PMID 32877691]; VARS2 (BioGRID) [PMID 32877691]; VCP (IntAct/BioGRID) [PMID 32296183]; VWA8 (BioGRID) [PMID 32877691]; WDR82 (BioGRID) [PMID 24981860]; YARS2 (BioGRID) [PMID 32877691]; YY1 (BioGRID) [PMID 24981860]; ZNF346 (BioGRID) [PMID 33961781]; ZNF574 (BioGRID) [PMID 33961781]; ZRANB1 (BioGRID) [PMID 35944360].